intracellular signal transduction
Sus scrofa, Gene Ontology annotations

The process in which a signal is passed on to downstream components within the cell, which become activated themselves to further propagate the signal and finally trigger a change in the function or state of the cell.

Identifier: GO:0035556
Parent terms: is a signal transduction
Child terms with annotated genes: cell cycle checkpoint signaling (105); ER-nucleus signaling pathway (14); osmosensory signaling pathway (3); intracellular receptor signaling pathway (130); endoplasmic reticulum unfolded protein response (41); stress-activated protein kinase signaling cascade (11); TOR signaling (24); mitochondria-nucleus signaling pathway (1); hippo signaling (22); signal transduction in response to DNA damage (101); phosphatidylinositol-mediated signaling (20); protein kinase C signaling (1); signal transduction by p53 class mediator (47); intrinsic apoptotic signaling pathway (81); hypoxia-inducible factor-1alpha signaling pathway (1); intracellular signaling cassette (434)
Aspect: biological process
Further genes annotated only to more specific terms: 743
Evidence codes: IBA biological aspect of ancestor; IDA direct assay; IEA electronic annotation; ISS sequence or structural similarity

Genes annotated directly (5):
- OXSR1 (oxidative stress responsive kinase 1): involved in, ISS; IBA
- PLA2G1B (phospholipase A2 group IB): involved in, IDA PMID:15528384
- PPM1F (protein phosphatase, Mg2+/Mn2+ dependent 1F): involved in, ISS; IEA
- TGFBR1 (transforming growth factor beta receptor 1): involved in, ISS
- TGFBR3 (transforming growth factor beta receptor 3): involved in, IEA; ISS PMID:1333192

Genes annotated directly: involved in, IEA (213):
STK3, ADCY2, LOC100625149, SOCS3, MC1R, ABL1, PRNP, PSEN2, SPHK2, PLD2, LAX1, NWD1, DEPDC1, PRKG2, SPSB4, FLOT1, MAP3K20, TLR3, ASB14, RTKN2, RIPK3, PREX2, MCF2L, ITK, PLCE1,
PSEN1, VAV1, MAP4K3, WNT11, ADCY4, RASGRF1, ASB16, ADCY3, RAPGEF5, ADCY1, BMX, DVL2, SOCS4, ADCY7, TFRC, BID, PLCB3, NEK11, SPSB2, MDK, SOCS7, DCDC2B, DCLK1, RP1, SOCS5,
RASAL1, RAPGEF3, GUCY1B1, PLCB2, MVP, ARHGEF4, LAT2, ABR, ARHGEF12, ASB18, MAP3K12, RGS7, SYK, IKBKE, PDGFB, DCLK2, DCDC1, FLCN, LATS2, SHC2, RPS6KA5, ASB4, GUCY1A1, DAB2IP, SOCS6,
ARHGEF5, ASB3, IMPACT, GUCY2C, DAPK1, RPS6KA1, PLEK2, RAB40C, AGER, PLD1, DCDC2, SMAD4, CDT1, LOC100624152, TIAM2, TIAM1, ADCY5, SHC4, RGS9, RGS11, WSB1, NOX4, PINK1, CISH, RAB40B,
STK4, RPS6KA4, TEC, PLCH2, ASB10, SHC3, ASB11, ASB9, MAP3K13, RIPK1, PLCB1, HCK, GPR155, DCDC2C, HTRA2, A0A8D0YTI3, RHEBL1, PLCL1, KCTD9, NEURL2, RPS6KA6, GUCY1A2, DDX3X, SOCS2, DCLK3,
RASA3, PLEK, BTK, RASA2, GUCY2D, PLCG2, HSPB1, BCR, SPSB1, ERBB2, DEPDC5, MCF2, GPRC5B, PLCD1, DLC1, ASB5, WARS1, A0A8W4FKN1, MAVS, DVL1, MYO9A, ASB13, CSPG4, CRKL, SRPK2,
PLCH1, RELA, VAV2, ECT2, PLCL2, WFS1, NPR1, NFAM1, DNMBP, RAPGEF4, DUSP22, PLCD3, LCK, SOCS1, ASB15, PLCB4, AZU1, ADCY9, ADCY8, DEPDC7, RRAGA, PREX1, ASB7, MAP3K19, NPR2,
ADCY10, SCG2, PNPLA8, DEPTOR, LOC100513450, LOC100737927, CXCL8, PLCG1, DEPDC1B, PLCD4, ZDHHC6, SHC1, PDCD10, RPS6KA2, PIKFYVE, RGS6, RPS6KA3, ASB1, ASB6, MYO9B, TNIK, MAP3K2, DVL3, ARHGEF11, DCX,
A0A8W4FHF6, ITSN1, ARHGEF6, ARHGEF3, TERF2IP, PLCZ, FYN, PLCZ1, MAP3K4, MYZAP, WSB2, ADCY6, SRC

Genes annotated directly: involved in, IBA (92):
A0A8W4FLF1, AKT2, AKT3, APBB1IP, BRSK1, CILK1, CLNS1A, DGKA, DGKB, DGKD, DGKG, DGKH, DGKI, DGKQ, DGKZ, F1SFT7, GRB10, GRB14, HMGA1, HUNK, IRAK1, IRAK2, IRAK4, LCP2, LOC100359361,
LOC110259107, LRR1, LRRC10B, LRRC18, LRRC2, LRRC30, LRRC39, LRRC40, LRRC58, LRRC69, LRRD1, LRRK1, MAK, MAPK1, MAPK11, MAPK12, MAPK13, MAPK15, MAPK6, MAPKAPK2, MARK3, MARK4, MAST1, MAST2, MAST3,
MAST4, MASTL, MOK, NIM1K, NRBP2, NRG3, OXT, PAK6, PASK, PDPK1, PHLPP1, PIDD1, PKN2, PKN3, PPP1R1B, PPP1R1C, PPP1R2, PRKAA1, PRKCA, PRKCD, PRKCE, PRKCG, PRKCI, PRKCQ, PRKCZ,
PRKD1, PRKD3, RAPH1, SH2B3, SHOC2, SNRK, SRPK3, STK24, STK25, STK32A, STK32B, STK32C, TLK1, TLK2, WNK2, WNK3, WNK4

Genes annotated directly: involved in, IEA; IBA (7):
JAK1, JAK2, JAK3, PAG1, SH3BP5, SH3BP5L, TYK2

Genes annotated directly: involved in, IBA; IEA (34):
AVP, BLNK, CLNK, DAPK3, DGKK, HASPIN, HMGA2, LRRK2, MAP4K1, MAP4K2, MAP4K5, MAPK14, MAPK3, MARK1, MARK2, MFHAS1, MKNK2, MTCP1, NLK, PAK2, PRKD2, SGK1, SGK3, SH2B2, SIK1,
SRPK1, STK17A, STK17B, STK26, STK38, STK38L, TCL1A, TCL1B, WNK1
